TG(24:1(15Z)/18:4(6Z,9Z,12Z,15Z)/22:6(4Z,7Z,10Z,13Z,16Z,19Z))
Homo sapiens, Harmonizome dataset HMDB Metabolites of Enzymes

Link: http://www.hmdb.ca/metabolites/HMDB52315
Set type: metabolite
Association: protein-metabolite associations by manual literature curation
Measurement: association by literature curation

Genes (34):
APOA1, APOA4, APOA5, APOB, APOC3, APOE, CD36, CEL, CES1, CETP, CPT1A, CPT1B, CPT2, DGAT1, DGAT2, LIPA, LIPC, LIPE, LIPF, LIPG, LPL, MGLL, MOGAT1, MOGAT2, MOGAT3,
MTTP, P4HB, PLB1, PNLIP, PNLIPRP1, PNLIPRP2, PNPLA3, PNPLA4, SLC27A1
